# Cockayne syndrome

Organism: Homo sapiens
Source: Enrichr library Rare Diseases GeneRIF Gene Lists
Set type: genes associated with a disease
Resource: https://www.ncbi.nlm.nih.gov/gene/about-generif

Genes (60):
- TP53 (tumor protein p53)
- SIRT1 (sirtuin 1)
- NEIL2 (nei like DNA glycosylase 2)
- ERCC4 (ERCC excision repair 4, endonuclease catalytic subunit)
- BAX (BCL2 associated X, apoptosis regulator)
- ERCC1 (ERCC excision repair 1, endonuclease non-catalytic subunit)
- POLR2A (RNA polymerase II subunit A)
- PCNA (proliferating cell nuclear antigen)
- OGG1 (8-oxoguanine DNA glycosylase)
- CUL4A (cullin 4A)
- BRCA2 (BRCA2 DNA repair associated)
- ANXA2 (annexin A2)
- ERCC8 (ERCC excision repair 8, CSA ubiquitin ligase complex subunit)
- PARP1 (poly(ADP-ribose) polymerase 1)
- ATF3 (activating transcription factor 3)
- ERCC6 (ERCC excision repair 6, chromatin remodeling factor)
- COPS8 (COP9 signalosome subunit 8)
- ERCC3 (ERCC excision repair 3, TFIIH core complex helicase subunit)
- BRCA1 (BRCA1 DNA repair associated)
- PGBD3 (piggyBac transposable element derived 3)
- LMNA (lamin A/C)
- DDB1 (damage specific DNA binding protein 1)
- ELOA (elongin A)
- FEN1 (flap structure-specific endonuclease 1)
- TCEA1 (transcription elongation factor A1)
- CDKN1A (cyclin dependent kinase inhibitor 1A)
- POLD1 (DNA polymerase delta 1, catalytic subunit)
- USP7 (ubiquitin specific peptidase 7)
- NR2C2 (nuclear receptor subfamily 2 group C member 2)
- XAB2 (XPA binding protein 2)
- DUSP1 (dual specificity phosphatase 1)
- CTCF (CCCTC-binding factor)
- APEX1 (apurinic/apyrimidinic endodeoxyribonuclease 1)
- NEDD4 (NEDD4 E3 ubiquitin protein ligase)
- WRN (WRN RecQ like helicase)
- VCP (valosin containing protein)
- PRKDC (protein kinase, DNA-activated, catalytic subunit)
- UVSSA (UV stimulated scaffold protein A)
- IKBKG (inhibitor of nuclear factor kappa B kinase regulatory subunit gamma)
- TOP1 (DNA topoisomerase I)
- KIN (Kin17 DNA and RNA binding protein)
- DDB2 (damage specific DNA binding protein 2)
- MLH1 (mutL homolog 1)
- EHMT2 (euchromatic histone lysine methyltransferase 2)
- ERCC2 (ERCC excision repair 2, TFIIH core complex helicase subunit)
- ELL (elongation factor for RNA polymerase II)
- NEIL1 (nei like DNA glycosylase 1)
- XPC (XPC complex subunit, DNA damage recognition and repair factor)
- GTF2H4 (general transcription factor IIH subunit 4)
- JUN (Jun proto-oncogene, AP-1 transcription factor subunit)
- NFKB1 (nuclear factor kappa B subunit 1)
- GTF2H5 (general transcription factor IIH subunit 5)
- DTL (denticleless E3 ubiquitin protein ligase adapter)
- SLX4 (SLX4 structure-specific endonuclease subunit)
- HIF1A (hypoxia inducible factor 1 subunit alpha)
- POLH (DNA polymerase eta)
- BCL2L1 (BCL2 like 1)
- RIGI (RNA sensor RIG-I)
- NAP1L1 (nucleosome assembly protein 1 like 1)
- ERCC5 (ERCC excision repair 5, endonuclease)
